Organism: Homo sapiens
Source: Rat Genome Database disease ontology annotations
Evidence codes: IAGP association of genotype and phenotype

Genes annotated directly (2):
- DOCK8 (dedicator of cytokinesis 8): IAGP from ClinVar PMID:14722525; IAGP from ClinVar PMID:17576681; IAGP from ClinVar PMID:20004785; 5 more
- ZNF341 (zinc finger protein 341): IAGP from ClinVar; IAGP from OMIM; IAGP from ClinVar PMID:25741868; 1 more

Disease: autosomal recessive hyper-IgE syndrome 3 with recurrent infections
A hyper IgE syndrome that has material basis in homozygous mutation in the ZNF341 gene on chromosome 20q11.
Identifier: DOID:0080595
Synonyms: HIES3; hyper IgE recurrent infection syndrome 3; hyper-IgE recurrent infection syndrome 3, autosomal recessive; ZNF341-RELATED CONDITION; ZNF341-RELATED DISORDERS
Parent terms: is a autosomal recessive disease; is a hyper IgE syndrome
